Compound: NIGULDIPINE
Species: Homo sapiens
Database: DGIdb

Targets (8):
- CYP2C9 (cytochrome P450 family 2 subfamily C member 9): DTC
- CYP2D6 (cytochrome P450 family 2 subfamily D member 6 (gene/pseudogene)): DTC
- ADRA1A (adrenoceptor alpha 1A): inhibitor; GuideToPharmacology
- ADRA1B (adrenoceptor alpha 1B): inhibitor; GuideToPharmacology
- CYP2C19 (cytochrome P450 family 2 subfamily C member 19): DTC
- ADRA1D (adrenoceptor alpha 1D): inhibitor; GuideToPharmacology
- MAPT (microtubule associated protein tau): DTC
- TP53 (tumor protein p53): DTC
